Gene set: acetylcholine metabolic process (GO:0008291)
Species: Caenorhabditis elegans
Database: WormEnrichr library GO Biological Process GeneRIF
Set type: genes linked to the term through PubMed papers that mention both

Genes (52):
- gtl-2 (LSDAT_euk domain-containing protein)
- acr-12 (AcetylCholine Receptor)
- madd-4 (Protein madd-4)
- drn-1 (GTP-binding protein drn-1)
- sng-1 (Synaptogyrin homolog 1)
- acr-7 (Acetylcholine receptor subunit alpha-type acr-7)
- sphk-1 (Sphingosine kinase 1)
- unc-63 (Acetylcholine receptor subunit alpha-type unc-63)
- nrx-1 (Neurexin-3-beta)
- flp-11 (SPLDEEDFAPESPLQ-amide)
- dnj-17 (DnaJ homolog subfamily C member 21)
- gar-3 (Muscarinic acetylcholine receptor gar-3)
- sma-9 (Transcription factor sma-9)
- acr-5 (Acetylcholine receptor subunit alpha-type acr-5)
- sup-1 (Protein SUP-1)
- unc-13 (Phorbol ester/diacylglycerol-binding protein unc-13;Protein kinase C)
- dop-2 (Dopamine receptor 2)
- eat-6 (Sodium/potassium-transporting ATPase subunit alpha)
- ksr-1 (Kinase suppressor of Ras A)
- nlg-1 (Carboxylesterase type B domain-containing protein;Neuroligin-1)
- eel-1 (HECT-type E3 ubiquitin transferase)
- lgc-46 (putative ligand-gated ion channel 46)
- nlp-7 (Neuropeptide-like protein 7)
- str-33 (G-protein coupled receptor str-33)
- egl-30 (Guanine nucleotide-binding protein subunit alpha)
- acr-2 (Acetylcholine receptor subunit beta-type acr-2)
- vig-1 (Hyaluronan/mRNA-binding protein domain-containing protein)
- dop-1 (Dopamine receptor 1)
- unc-41 (Putative stoned B-like protein)
- nlp-12 (Neuropeptide-Like Protein)
- cha-1 (Choline O-acetyltransferase)
- grk-2 (G protein-coupled receptor kinase 2)
- acr-16 (Acetylcholine receptor subunit alpha-type acr-16)
- ric-3 (Resistance to inhibitors of cholinesterase protein 3)
- rho-1 (Ras-like GTP-binding protein rhoA)
- cho-1 (High-affinity choline transporter 1)
- acy-1 (adenylate cyclase)
- unc-3 (Transcription factor unc-3)
- unc-73 (CRAL-TRIO domain-containing protein;DH domain-containing protein;Rho guanine nucleotide exchange factor 26;Triple functional domain protein)
- hlh-17 (Helix-loop-helix protein 17)
- lin-45 (Raf homolog serine/threonine-protein kinase)
- tom-1 (Lethal giant larvae homologue 2 domain-containing protein;V-SNARE coiled-coil homology domain-containing protein)
- unc-18 (Acetylcholine regulator unc-18)
- rig-3 (Neuronal immunoglobulin domain-containing protein rig-3)
- nca-2 (Ion transport domain-containing protein)
- gpa-3 (Guanine nucleotide-binding protein alpha-3 subunit)
- unc-17 (Vesicular acetylcholine transporter unc-17)
- oig-4 (Immunoglobulin domain-containing protein oig-4)
- crh-1 (CREB homolog crh-1)
- acr-15 (Acetylcholine receptor subunit alpha-type acr-15)
- dop-3 (Dopamine receptor 3)
- oig-1 (Immunoglobulin domain-containing protein oig-1)
